Gene set: Metabolism of porphyrins
Species: Homo sapiens
Database: Harmonizome dataset Reactome Pathways 2024
Link: https://reactome.org/PathwayBrowser/#/R-HSA-189445
Set type: pathway
Association: protein-pathway associations from curated pathways
Measurement: association by literature curation

Genes (28):
ALAS2, BLVRB, ALAD, UGT1A4, COX15, SLCO1B1, HMBS, ABCC2, HMOX1, FLVCR1, ALAS1, ABCC1, ALB, GUSB, ABCG2, FECH, SLCO1B3, UROD, GSTA1, HMOX2, FABP1, SLCO2B1, COX10, UROS, UGT1A1,
PPOX, CPOX, BLVRA
